Disease: Congenital CLN10 disease
Species: Homo sapiens
Database: Orphanet rare diseases and associated genes
Identifier: ORPHA:700487
Parent terms: is a CLN10 disease

Associated genes (1):
- CTSD (cathepsin D): disease-causing germline mutation(s), PMID:32412666 PMID:34733232 PMID:34684815
